regulation of defense response to virus by host
Bos taurus, Gene Ontology annotations

Any host process that modulates the frequency, rate, or extent of the antiviral response of a host cell or organism.

Identifier: GO:0050691
Synonyms: host regulation of antiviral response; regulation by host of antiviral response
Parent terms: is a regulation of defense response to virus
Child terms with annotated genes: positive regulation of defense response to virus by host (19); negative regulation of defense response to virus by host (2)
Aspect: biological process
Evidence codes: IEA electronic annotation; NAS non-traceable author statement

Genes annotated directly (3):
- IFNLR1 (interferon lambda receptor 1): involved in, IEA
- MMP12 (matrix metallopeptidase 12): involved in, IEA
- P59761: involved in, NAS PMID:11105990

Further genes annotated to more specific terms (21):
- TRIM6 (tripartite motif containing 6)
- HSP90AA1 (heat shock protein 90 alpha family class A member 1)
- IL12B (interleukin 12B)
- TARBP2 (TARBP2 subunit of RISC loading complex)
- TRAF3IP2 (TRAF3 interacting protein 2)
- IL12RB1 (interleukin 12 receptor subunit beta 1)
- PQBP1 (polyglutamine binding protein 1)
- SIN3A (SIN3 transcription regulator family member A)
- PARP9 (poly(ADP-ribose) polymerase family member 9)
- CGAS (cyclic GMP-AMP synthase)
- MUL1 (mitochondrial E3 ubiquitin protein ligase 1)
- PTPN22 (protein tyrosine phosphatase non-receptor type 22)
- ZC3H12A (zinc finger CCCH-type containing 12A)
- PYCARD (PYD and CARD domain containing)
- MAVS (mitochondrial antiviral signaling protein)
- ZDHHC1 (zinc finger DHHC-type containing 1)
- STING1 (stimulator of interferon response cGAMP interactor 1)
- SELENOK (selenoprotein K)
- IL23R (interleukin 23 receptor)
- DTX3L (deltex E3 ubiquitin ligase 3L)
- IL23A (interleukin 23 subunit alpha)
